Factor: Tal1 (T cell acute lymphocytic leukemia 1)
Organism: Mus musculus
Source: ChIP-Atlas target genes
Method: ChIP-seq peaks within 1 kb of the transcription start site, averaged over public experiments; at most 1,000 genes are listed

Genes ranked by mean peak score (1000):
Lyl1, Nfe2, Sde2, Isca1, Tmcc2, Pheta2, Snca, Art4, Gypa, Trim10, Spta1, Vamp8, Depdc1b, Itga2b, Tmem86b, Ccrl2, Hhex, Pigq, Hemgn, Tal1, Epor, Slfn14, Nfe2l2, 6030468B19Rik, Znfx1,
Apeh, Rbp2, Rac2, Cmas, Rogdi, Ctse, St7, Mcph1, Epb42, Cbfa2t3, Cpox, Mgat4b, Tspan32, Ifrd2, Slc16a13, Tmx1, Wnk4, Kel, Hectd1, Klf1, Zfp385a, Ank1, Smim3, Hmbs, Rabgef1,
Dnajb2, Macir, Clcn3, Pkd2l2, Cdk5rap3, Nxpe4, Asb6, Atp6v0a1, Tnfaip2, Lpin2, Slc38a5, Tmod3, Rab3il1, Sec14l1, Lbr, Psme3, Trim56, Asic4, Tcp11l2, Urod, Ppox, Lmo2, Runx1t1, Map2k2, Stom,
Rgs18, Zfp1, Ppp1r13b, Tnfrsf14, Add2, Oasl1, Iba57, Rusf1, Ptdss2, Artn, Slc40a1, Aqp8, Gsk3a, Crlf3, Adgrg1, Tlnrd1, Uba7, Slc16a10, Cep70, Slc6a9, Icam4, Zc3h4, Havcr2, Nyx, Grap2,
Trappc9, Gp1ba, Pofut1, Plagl2, Ankfy1, B9d2, Sptb, Flt3l, Zfp790, Tmem258, Fen1, Uros, Frrs1, Ublcp1, Itgb2, Spns2, Tspo2, Blm, Metap2, Slc29a1, Zbtb12, H4c14, Specc1, Usp15, Atg4d,
Cep55, Treml2, Ube2l6, Acp5, Msh6, Tmem234, Eif3i, Gm7244, Pcyt1b, Add1, Mylk3, AI467606, Slc30a10, Taok3, Il1rl1, Spi1, Unc13d, Abcb6, Smap1, Mybl2, Gfap, Ermap, Gpr146, Pycr2, Kctd7,
Mpp2, Asmt, Dnaja4, Vars1, D17H6S56E-5, Efhd2, Rnf123, Mst1, F2rl3, Nutf2, Tfdp2, Ces2g, Inhca, Evi5, Mtf1, Alpk3, Ubash3b, Calr, Arf5, Vps37b, Lmbr1, Mfsd2b, Ssbp3, Slc18a2, Kdg4,
Slc14a1, Tfr2, Ndst2, Inf2, Abcg4, Herc1, Mbnl1, Abcg2, Lpar5, Lrrc39, Sowaha, Sspn, Fadd, Aacs, Pgls, Lck, Ripor1, Nos3, Fam234b, Ptger4, Rom1, Cd276, Rab11a, Parl, Ppif,
Ldb1, Neurl3, Ntn3, Isg20, Insig1, Noc3l, Aldh4a1, Gid8, I830077J02Rik, Tprg1l, Spty2d1, Fam169a, Gm10509, Nisch, Ybx3, Slc30a9, Fam110c, H3c6, Psg16, Mtfr1, Rps29, Zcchc17, Snrnp40, Tbcel, Rcn1,
Plvap, Ackr1, Tnnc1, Abcb4, Atp2b4, Daam1, Ndufs5, Fads3, Dstn, Ptpre, Natd1, Capza2, Srcap, Cldn34c1, Arl6ip1, Prxl2a, Pkhd1l1, Pkd1l2, Tmem120b, Kdm3a, Slc26a11, Sgsh, Erln, Shld1, Cdan1,
Hbb-bs, Hbb-b1, Rlf, Clta, Mapk14, Dhdh, Tmem190, Il11, Mllt3, Fxn, Sbno2, Mdc1, Trim12c, Pfkfb1, Cryba4, Arhgef25, Parp16, Fth1, Ctla2a, Csf2rb, Snx22, Ckap2l, Smpd1, Fam222b, Dcaf11,
Dock8, Ahctf1, Tlcd5, Slc41a3, Cep57, Rabep2, Icam2, Ormdl3, Vamp2, Garre1, Rasal1, Kcne3, Ppp1r10, Rnasel, Garin5a, Emc10, Utp6, Sh3tc2, Tespa1, Commd1, Ccdc97, Mrpl15, Ppa1, Laptm5, Tbl3,
S1pr1, Zrsr2-ps1, Slc17a4, Nfxl1, Ap5s1, Ptp4a3, Pik3r1, Steap3, Gramd1b, Shq1, Paqr6, Pf4, Klhl6, Il9r, Smim13, Pcbp1, Prr13, Scamp4, Adat3, Pigv, Cercam, Dnm2, Myct1, Samsn1, H2-DMa,
Crebbp, Fam76a, Eipr1, Tax1bp1, Smim14, Rnf139, Pdia3, Catsper2, Ccdc24, Wbp4, Elf1, F10, Gm826, Nudt19, Rnaseh2a, Gypc, Ddx23, Atp8b2, Ago1, Ninj1, Tnfaip8, Tmem229b, Cmip, Wwp2, Tmc6,
Pdia2, Brd7, D030056L22Rik, Ppp1r15a, Btnl10, Kif23, Apobec3, Calm5, Trpt1, Nudt22, Tmem131l, Nt5c3, Sema4d, Fbl, Smap2, Kctd14, Snx32, Relch, Pign, Dgkz, Fhit, Clca3a1, St6gal1, Nckap1, Fcgr1,
Pecam1, Arrb1, Abhd16a, E2f8, Mtus1, Calm4, Gm45871, Hadh, Sec14l2, Ndufa13, Edn1, Gins4, 4931422A03Rik, Plekho2, Glo1, Hnrnph1, Slc4a1, Rpain, Smad3, Vdac1, Sox6, Dnaja3, Slc39a8, Stab1, Rpl41,
Pafah2, Ppp1r16b, Mrpl11, 4930503B20Rik, Ccdc82, Fkbp1a, Impdh2, Slc34a3, Ibtk, Adissp, Pi16, Colq, Pacsin2, Fhdc1, Arrb2, Tssk6, Or51m1, Gvin1, Gvin2, Ark2n, C8g, Nt5dc2, Nt5dc3, Acss1, Azin1,
Ak1, Cyb561d1, Utrn, Cd244a, Rhag, Ugt1a6a, Slfn5, Ca2, Taf1c, C3ar1, Susd1, Tbc1d15, Ccdc171, Mkln1, Clec4e, Btaf1, Usp14, Mylip, Klf11, Tubb4b, Pigl, Lims1, Amfr, Rbm39, Slc25a21,
Or6k2, Gga1, Pkd1l3, Shmt2, Slc66a2, Cdcp2, Khsrp, Arid5a, Fech, Pirt, Stard10, Paqr7, P2ry14, Csf2rb2, H4c3, Sfi1, Syt8, F2r, Wdr55, Zc3h3, Cxxc5, Mrpl1, Grhl1, Mynn, Gtpbp1,
H1f1, E2f1, Tlcd4, Btbd19, P2rx1, Unc119, Irgm2, Zfp882, Ylpm1, Klhl24, Pskh1, Tmed1, Adgrg5, Spg21, Acyp1, Gata1, Cdk20, Slc25a1, Or4e2, Cstf2, Ccdc107, Zfp472, Ahcyl2, Pank4, Ttc39a,
Parvb, Pdk1, Knl1, Pax6, Usp9x, Gne, Prox1, Igtp, Il18rap, Mrpl52, Mpo, Atxn7l1, Gtf3c4, Ddx31, Txndc11, Igf1, Otud5, Ugt1a6b, Ddost, E4f1, S100a3, Nqo2, Gdpgp1, Rasgrp3, Ifi47,
Top3b, Smg8, Tnfrsf21, Tlr12, Snrpd2, Qpctl, Me2, Rabl2, Eda2r, Rpusd4, Sir2l1, Bcat2, Zbtb47, Mcpt2, Prokr1, Dele1, Fam72a, Grcc10, Vrk1, H4c6, Zfp516, Gp5, Prpf18, A930018P22Rik, Rgs3,
Pafah1b2, Cd200r4, Klhl7, Slc9a1, Traf5, Hpn, Bank1, Usp33, Sacm1l, Tmprss9, Cers2, Anxa9, Ulbp1, Agrn, Med6, Trim58, Parp2, Nedd4, Gnas, Mpzl2, 9930012K11Rik, Ate1, Pgm2l1, Nipsnap2, Scarb1,
Akt1, Spata31e2, Serinc2, Gstm5, Haus4, Septin1, Rab21, Dhrs9, Prmt5, Usp6nl, Mob2, Rnase6, Calhm2, Eef1e1, Ctla2b, Rbm43, Sucnr1, Aqp11, Ero1a, Sfxn3, Eif4ebp1, Gngt2, Abi3, Nr1d2, Pklr,
Chd1, Matn1, Hnrnpf, Zfp69, Sugp1, Mau2, Ctnna3, Cd38, Xrcc2, Dhrs13, Unkl, Cs, Itgb7, Sik3, Orc5, Plscr3, Oard1, Nfya, Septin8, Myo1a, Eef2k, Ptafr, Sec22a, Armc9, Ncbp3,
Dnajc5g, Ilf2, Arhgdib, Il1r2, Slc22a3, Dazap1, Rapgef6, Mrps18b, Dnajc19, Zfp593, Isoc2a, Fmo1, Cyp17a1, Polr3e, Tmem62, Bccip, Manbal, Trim7, Oaf, Lcor, Itm2b, Dglucy, Clec12a, Nckipsd, Mri1,
Slc12a6, Chit1, Gimap1, Hdlbp, Zfp54, Ttc41, Hsp90b1, Vmn2r4, Il16, Hspa5, Cnr2, Rab5c, Zbtb7a, Ccnd2, Ehbp1l1, Rnf181, Emc9, Pik3cd, Recql, Golt1b, Il1rap, Ing5, Rsu1, Epb41, Lrrfip2,
F2rl2, Hint3, Plscr2, Phykpl, Polg, Odad1, Srsf7, Ddx56, Fbxo31, Slc2a6, Tbc1d24, Usp18, Rbmx2, H4c4, Dhrs11, Rps6ka1, Calm1, Wdr13, Rbm42, Dok3, Egfl7, Ranbp2, Mgat1, Dusp3, Ca1,
Trip13, Casp2, Brd9, Eif2b3, Commd9, Ndufs7, Luzp1, Eapp, P2rx7, H4c9, Crot, Tmem123, Mical1, Rhd, Tmem95, Runx3, Psmb3, Kri1, Mrap, Lpcat2, Ogfrl1, Dnajc16, Plekhg2, Iftap, Smarcc2,
Ubp1, Ttpal, Agbl5, Golga7b, H3c7, Mettl26, Cd82, Adamts3, Fermt3, Mia2, Brox, Aida, Fli1, Pdhb, Psap, Septin2, Phkg1, Itm2a, Zbtb46, Il4, Upf1, Apol8, Dtymk, Tex14, Nt5dc1,
Abcf2, Lta4h, Cap2, Zfyve27, Slc30a2, Tia1, Fam53a, Uqcc3, Trim23, Gfi1b, Tfap4, Zfp781a, Atp2c1, Mzb1, Chct1, Zfp367, Spp1, Ceacam3, Mcl1, H4c17, Irs3, Tvp23b, Cpa3, Tsc22d1, Muc13,
H1f2, Picalm, Med17, Mmd, Mapre2, Adcy7, Cd226, Pfkfb2, H3f3b, Mark2, Rec8, Asb1, Dclre1c, Irak2, Myo1c, Wdsub1, Tef, Sp2, Slx4, Xpo7, Kazald1, Cldn13, Il6, Lst1, Ggnbp1,
Bak1, Ing1, Nob1, H3c15, H3c14, Otud6b, Iqce, Klrd1, Blvrb, Atp2a3, A3galt2, Ccdc117, H4c18, Mical2, Hspb9, Nabp1, Wipf1, Slc39a10, Haus1, Inpp4b, Vcpkmt, Rfx1, Fyn, Rbm15b, Cep97,
Polr2a, Cacna1c, Arsg, F13a1, Csrp1, Bclaf1, Ldha, Crip2, Resf1, Slc35b1, U2af1, Tmem144, Birc5, Eml3, Srebf2, Otop2, H1f3, Nipsnap3a, Tbcb, Polr2i, Lct, Spata33, Chmp1a, Dynlt2b, Mospd1,
Mtmr2, Mon1b, Gpbp1, Fn3k, Tmem250, Gtf3c6, Eif4g2, Riok3, Pomt2, Gstz1, Gpr12, Pdpk1, Gde1, Ucp2, Tmem132b, Endou, Xxylt1, Gp9, Rabepk, H2ac19, H2ac18, Phf14, Coxfa4, Abhd15, Dapp1,
Pstpip1, Unc50, Coa5, Atg4a, H4c1, Nlrp1b, Pelo, Cd200r3, Rassf2, Fus, Podxl, Mcpt8, Psme1, Calm2, Cmtm6, Dync2i2, Sypl1, Wdtc1, Prkar1a, Rngtt, Ccdc63, Cisd1, H3c3, Tspan8, Ralbp1,
Noct, Tmem88, Ints6, Limk1, Zfand5, Acin1, 1700123O20Rik, Kmt2a, Pnkp, H4c11, Tmem191, Vwf, Scrib, Cfap418, Pdcd4, Oxsm, Akap10, Eef2, Pglyrp1, Spon2, Ppp2r1a, Cd151, Taco1, A930009A15Rik, Rasal3,
Dgcr2, Myo9b, Haus8, Tmem40, Aasdh, Dedd2, H3c2, Ptgdr2, Mat2b, H2bc6, Gspt1, H1f4, H4c8, Dock10, Tedc2, Acss2, Polr2j, Reep5, Ndel1, H2bc18, Dnajb1, Zranb3, Zfp28, R3hdm1, Dux,
Dop1b, Nid1, Spn, Trim16, Wipi1, Ankrd11, Zfyve16, Tra2b, Stag1, Degs1, Tmem259, Ubc, Hnrnpa2b1, Cbx3, Asxl2, Atf1, Abcc6, Rnf220, Optc, Mei4, Slc25a29, Rsrp1, Neil1, Clybl, Ppp6r3,
Mff, H3c10, Cxxc1, Mcpt9, Chn1, Med13l, Taf13, Zzz3, Naip2, Rpl3, H4f16, Btg2, Or5m3b, Tob1, Slc66a3, Zbtb5, Ms4a7, Acot11, Rb1cc1, Iqgap2, Hmgxb3, Abcb9, Ctcfl, Gpm6a, Prkag1
